Organism: Homo sapiens
Source: miEAA, NPInter mature

microRNAs (3):
hsa-miR-139-3p, hsa-miR-144-3p, hsa-miR-582-3p

microRNA set: NONHSAG048264
